Hypotrichosis
Homo sapiens, Harmonizome dataset DisGeNET Gene-Phenotype Associations

A hair disease that is characterized by sparse hair on the scalp resulting from abnormal hair follicle development and has_material_basis in mutations in proteins involved in hair growth, division or proliferation of cells within hair follicles. (Human Disease Ontology, DOID_4535)

Link: https://www.disgenet.org/browser/0/1/0/C0020678
Set type: phenotype
Association: gene-phenotype associations curated from genetic association studies
Measurement: genetic association by data aggregation from genome-wide association and other genetic association studies

Genes (12):
LPAR6, CLDN1, DSG4, CDSN, RPL21, LSS, TRPS1, KRT74, NTRK1, LIPH, APCDD1, SNRPE
